# monocyte activation

Organism: Canis lupus familiaris
Source: Gene Ontology annotations
Aspect: biological process
Evidence codes: IEA electronic annotation

The change in morphology and behavior of a monocyte resulting from exposure to a cytokine, chemokine, cellular ligand, or soluble factor.

Genes annotated directly (2):
- ADAM10 (ADAM metallopeptidase domain 10): involved in, IEA
- NFKBIZ (NFKB inhibitor zeta): involved in, IEA

Further genes annotated to more specific terms (1):
- DYSF (dysferlin)

Identifier: GO:0042117
Parent terms: is a myeloid leukocyte activation
Child terms with annotated genes: monocyte activation involved in immune response (1)
